GO0042755 eating behavior
Homo sapiens, miEAA, miRWalk GO mature

microRNAs (22):
- hsa-miR-224-5p
- hsa-miR-337-3p
- hsa-miR-197-3p
- hsa-miR-92a-3p
- hsa-let-7e-5p
- hsa-miR-877-5p
- hsa-miR-193b-3p
- hsa-miR-20b-5p
- hsa-miR-1-3p
- hsa-miR-155-5p
- hsa-miR-20a-5p
- hsa-miR-215-5p
- hsa-miR-222-3p
- hsa-miR-504-5p
- hsa-miR-192-5p
- hsa-miR-21-5p
- hsa-miR-125b-5p
- hsa-miR-375-3p
- hsa-miR-181a-5p
- hsa-miR-16-5p
- hsa-miR-93-5p
- hsa-miR-370-3p
